Processive synthesis on the C-strand of the telomere
Homo sapiens, miEAA, miRPathDB Reactome mature

microRNAs (2):
hsa-miR-24-3p hsa-miR-615-3p
